# ultradian rhythm

Organism: Caenorhabditis elegans
Source: Gene Ontology annotations
Aspect: biological process
Evidence codes: IMP mutant phenotype

The specific actions or reactions of an organism that recur with a regularity more frequent than every 24 hours.

Genes annotated directly (2):
- flr-1 (amiloride-sensitive sodium channel family protein): involved in, IMP PMID:9751741
- hipr-1 (Huntington interacting protein related 1): involved in, IMP PMID:17928447

Further genes annotated to more specific terms (1):
fbxl-1

Identifier: GO:0007624
Parent terms: is a rhythmic process
Child terms with annotated genes: defecation rhythm (1)
